# BL 11282

Organism: Homo sapiens
Source: Harmonizome dataset CTD Gene-Chemical Interactions
Set type: chemical
Association: gene-chemical associations by manual literature curation
Measurement: association by literature curation

Genes (24):
- RPSA (ribosomal protein SA)
- HSP90B1 (heat shock protein 90 beta family member 1)
- PSMA6 (proteasome 20S subunit alpha 6)
- HSPD1 (heat shock protein family D (Hsp60) member 1)
- GLUD1 (glutamate dehydrogenase 1)
- IDH2 (isocitrate dehydrogenase (NADP(+)) 2)
- PSMB3 (proteasome 20S subunit beta 3)
- TKT (transketolase)
- S100A11 (S100 calcium binding protein A11)
- RHOA (ras homolog family member A)
- EEF1A1 (eukaryotic translation elongation factor 1 alpha 1)
- C1QBP (complement C1q binding protein)
- HINT1 (histidine triad nucleotide binding protein 1)
- ENO1 (enolase 1)
- PKM (pyruvate kinase M1/2)
- CALR (calreticulin)
- ANXA1 (annexin A1)
- ACAA2 (acetyl-CoA acyltransferase 2)
- RBP1 (retinol binding protein 1)
- GATM (glycine amidinotransferase)
- S100A6 (S100 calcium binding protein A6)
- P4HB (prolyl 4-hydroxylase subunit beta)
- KRT8 (keratin 8)
- SYNCRIP (synaptotagmin binding cytoplasmic RNA interacting protein)

Link: http://ctdbase.org/detail.go?type=chem&acc=C423844
